# Hao-Fountain syndrome due to USP7 mutation

Organism: Homo sapiens
Source: GenCC gene-disease validity submissions

Genes (1):
- USP7 (ubiquitin specific peptidase 7): strong (autosomal dominant, G2P) PMID:26365382 PMID:30679821; strong (autosomal dominant, PanelApp Australia) PMID:26365382 PMID:30679821; supportive (autosomal dominant, Orphanet) PMID:30679821

Identifier: MONDO:0958071
